Compound: L-165,041
Species: Homo sapiens
Database: Probes & Drugs

Targets (7):
- MEN1 (menin 1): biochemical pActivity 4.62
- CYP1A2 (cytochrome P450 family 1 subfamily A member 2): biochemical pActivity 4.5
- MAPT (microtubule associated protein tau): biochemical pActivity 5.05
- HSD17B10 (hydroxysteroid 17-beta dehydrogenase 10): biochemical pActivity 4.4
- TSHR (thyroid stimulating hormone receptor): biochemical pActivity 4.4
- KMT2A (lysine methyltransferase 2A): biochemical pActivity 4.62
- FBXO3 (F-box protein 3): biochemical pActivity 4.6
